# RP4-550H1.6

Organism: Homo sapiens
Source: miEAA, NPInter mature

microRNAs (80):
hsa-miR-105-5p, hsa-miR-106a-3p, hsa-miR-106b-3p, hsa-miR-1185-1-3p, hsa-miR-1185-2-3p, hsa-miR-1204, hsa-miR-1225-3p, hsa-miR-1228-3p, hsa-miR-1270, hsa-miR-1277-5p, hsa-miR-139-3p, hsa-miR-143-3p, hsa-miR-1913, hsa-miR-195-3p, hsa-miR-204-3p, hsa-miR-205-5p, hsa-miR-20b-3p, hsa-miR-302b-3p, hsa-miR-302d-3p, hsa-miR-3117-3p, hsa-miR-3123, hsa-miR-3142, hsa-miR-3145-3p, hsa-miR-3152-3p, hsa-miR-3171,
hsa-miR-3664-3p, hsa-miR-367-3p, hsa-miR-3671, hsa-miR-3679-3p, hsa-miR-373-3p, hsa-miR-374b-3p, hsa-miR-379-3p, hsa-miR-3923, hsa-miR-3975, hsa-miR-4430, hsa-miR-4438, hsa-miR-450b-3p, hsa-miR-4528, hsa-miR-4647, hsa-miR-4650-3p, hsa-miR-4666a-3p, hsa-miR-4676-3p, hsa-miR-4685-3p, hsa-miR-4698, hsa-miR-4735-5p, hsa-miR-4743-3p, hsa-miR-4759, hsa-miR-4763-3p, hsa-miR-4772-3p, hsa-miR-4777-5p,
hsa-miR-4799-3p, hsa-miR-4801, hsa-miR-485-3p, hsa-miR-5006-3p, hsa-miR-517-5p, hsa-miR-5189-5p, hsa-miR-5193, hsa-miR-5197-3p, hsa-miR-539-3p, hsa-miR-545-3p, hsa-miR-548aw, hsa-miR-548g-3p, hsa-miR-548m, hsa-miR-548x-5p, hsa-miR-5583-3p, hsa-miR-577, hsa-miR-603, hsa-miR-6071, hsa-miR-608, hsa-miR-615-3p, hsa-miR-618, hsa-miR-630, hsa-miR-639, hsa-miR-7-1-3p, hsa-miR-7-2-3p,
hsa-miR-762, hsa-miR-877-3p, hsa-miR-921, hsa-miR-93-3p, hsa-miR-934
